Organism: Homo sapiens
Source: Probes & Drugs

Targets (4):
- MMP10 (matrix metallopeptidase 10): biochemical pActivity 7.26
- MMP13 (matrix metallopeptidase 13): biochemical pActivity 10.44
- MMP2 (matrix metallopeptidase 2): biochemical pActivity 6.75
- MMP3 (matrix metallopeptidase 3): biochemical pActivity 5.96

Compound: MMP13-IN-2
